Organism: Homo sapiens
Source: Enrichr library PFOCR Pathways 2023
Set type: genes read from a pathway figure of a published paper
Resource: https://pfocr.wikipathways.org/

Genes (13):
- PIK3C2B (phosphatidylinositol-4-phosphate 3-kinase catalytic subunit type 2 beta)
- BCL2L1 (BCL2 like 1)
- BAX (BCL2 associated X, apoptosis regulator)
- PIK3R2 (phosphoinositide-3-kinase regulatory subunit 2)
- BIK (BCL2 interacting killer)
- PNPLA2 (patatin like domain 2, triacylglycerol lipase)
- BCL2 (BCL2 apoptosis regulator)
- BID (BH3 interacting domain death agonist)
- PDK1 (pyruvate dehydrogenase kinase 1)
- GSK3A (glycogen synthase kinase 3 alpha)
- GSK3B (glycogen synthase kinase 3 beta)
- CYCS (cytochrome c, somatic)
- BAD (BCL2 associated agonist of cell death)

Gene set: PMC6822471 F4
Study: PMC6822471
